Organism: Danio rerio
Source: Alliance of Genome Resources disease annotations
Evidence codes: IEA electronic annotation

Associated genes (1):
- emd (emerin): implicated via orthology, IEA based on EMD (Hsa)

Disease: X-linked Emery-Dreifuss muscular dystrophy 1
An Emery-Dreifuss muscular dystrophy that has material basis in an X-linked recessive mutation of EMD on chromosome Xq28.
Identifier: DOID:0070246
Synonyms: EDMD1; EMD1; Emery-Dreifuss muscular dystrophy 1; tardive muscular dystrophy, Dreifuss-Emery type, with contractures; X-linked scapuloperoneal syndrome
Parent terms: is a X-linked recessive disease; is a Emery-Dreifuss muscular dystrophy; is a Contracture
